# ZNF614 (zinc finger protein 614)

Organism: Homo sapiens
Source: ChEA3 tissue library, lymphatic
Content: genes co-expressed with the factor in samples of this tissue

Co-expressed genes (300):
RP11-548K23.11, RP11-526A4.1, CTD-2026D20.3, PDILT, C20orf144, CTD-2561J22.3, CRIPTOP5, PUDPP2, CTC-329H14.1, RP11-117N2.2, RPL36AP48, RP11-397G5.2, POLR2CP1, RPL13AP25, AC068522.4, MEMO1P1, RP11-540D14.8, RP11-46A10.6, THRAP3P1, CTBP2P8, KRT8P31, PRRG2, ZFYVE9P1, RP11-326E7.1, FTH1P11,
BUD13P1, STMN1P1, IGHV1OR15-3, RP11-261C10.8, RP11-216N14.7, RP11-536C10.12, MPRIPP1, RP11-618P17.4, TBC1D3JP, FABP5P11, CPEB3, CBX3P1, RPL26P19, VDAC1P4, TCEAL6, ACSBG2, RP13-383K5.4, NPM1P39, OR14K1, UNC93B3, RP11-100N21.1, ADAM3A, TTC23L, NAP1L1P2, CBX3P9,
CSTL1, HSP90AB3P, HK2P1, TGIF2-RAB5IF, DNAAF8, PMP2, MYL10, FAM74A4, FTH1P10, RP11-548H18.2, RP11-329A14.1, RP11-228M15.1, RP11-472B18.1, FTH1P12, FADS6, CEP76, HNRNPA3P6, ANKRD20A19P, KCNG4, RP4-635A23.4, MS4A6E, C2orf69, TUBBP2, CAPS2, TAF9BP1,
CASP14, EIF3FP3, PIH1D2, ATP8B5P, FTH1P20, CCDC162P, DISP1, U47924.6, ZDHHC8BP, CLVS1, PPM1E, MRO, SFT2D3, NPHP1, TBX19, WASF4P, ZNF829, SNURF, IGHV3-62, DTWD2, PSPN, RBM48, CTD-2647E9.1, ZNF835, GPR22,
TM2D1, MAB21L1, RP11-255H23.2, ELMOD1, AC073052.1, PCDHB11, ANKUB1, IGKV3-7, GIGYF2, GPRASP3, NUP58, ZNF208, AC108868.3, TXNDC16, RNF6, SRR, CCNP, GALK2, ADAMTS20, METTL6, SSR4P1, ZNF770, IL6STP1, ROPN1L, ZNF845,
MYRIP, TCAF1P1, RAPSN, RP11-887P2.3, C17orf67, KCNK3, EVI5, RP5-877J2.1, CTC-487M23.8, CNGA1, SLC9B1, RALYL, ZNF93, ZNF514, RP11-32B5.1, RP11-849F2.10, ABHD17C, ZNF773, FAM86EP, MED31, MEGF10, EEF1A1P30, ZNF485, ADGRF3, PSORS1C1,
SLC30A8, SPP2, CH17-260O16.1, ABRA, RAB4B-EGLN2, EIF4A1P5, NOTO, CH17-385C13.2, STAG3L4, IMMP2L, KCTD6, PEX11G, SPTY2D1, MORF4L1P1, LNX2, IFI27L1, SYDE2, ZNF20, CYP51A1P2, RP11-490H24.5, H2BC19P, ZNF14, CYP46A1, CD177P1, GINS3,
PABPC1P4, WDSUB1, PLEKHD1, FPR2, SOAT1, KLHL8, TMLHE, SLC16A10, ZNF324B, RUFY2, METTL15, NVL, TBC1D12, SYP, ACYP1, ZNF180, BBS7, INTS6, ENTPD7, DDI2, ZNF627, PHLPP2, PTRH2, ZNF420, ZNF85,
RCOR1, MLANA, SNW1, TPTE2P5, KCNS1, ZNF782, SLC35D4, ALG10, LRFN1, PKD2L1, CWC22, GDAP2, ATP6V1C1, AC127070.1, UNC5C, ANKRD26, TRIM23, RGPD8, GEMIN2, WDR41, GNRHR2, ZNF528, PNPLA3, FUT6, KANSL1L,
RAB33B, NEDD8-MDP1, ZNF460, VPS37C, NOL10, AD000671.6, ZNF620, LGMNP1, NPW, DIRAS1, VRK2, RMI1, AKAP10, HEATR5A, POLN, DMC1, ALG11, ZNF334, IGHV3-74, SNTG2, TIRAP, CDKL1, MAGT1, SHF, RPS11P5,
ARHGAP12, CNTN3, C2orf42, KTI12, OSGEPL1, RASAL1, INVS, NHLRC2, ZNF484, RC3H2, SCD5, RBMS3, FRRS1, RO60, EFCAB13, RBM43, RRAGD, ABHD14A-ACY1, C1orf216, RLIMP1, ZNF354C, RP11-80H18.3, LCOR, TSPAN13, KRAS,
ICAM4, FEM1B, EIF2AK3, FAM220A, ZNF112, AC024592.12, PABIR3, MORN3, CCDC178, PILRA, PLEKHB2, MTMR6, GPBP1L1, DAPP1, AGTPBP1, LRRC36, SPATA6, TRAPPC2, DUSP8P5, CCRL2, AASDH, XXBAC-BPG248L24.12, NUDT17, H3-7, C19orf44
